microRNA set: Neurod1
Species: Mus musculus
Database: miEAA, miRTarBase mature

microRNAs (7):
mmu-miR-15a-5p, mmu-miR-24-3p, mmu-miR-19b-3p, mmu-miR-17-5p, mmu-miR-30b-5p, mmu-miR-101a-3p, mmu-miR-34b-5p
